microRNA set: regulation of epidermal growth factor-activated receptor activity (GO:0007176)
Species: Homo sapiens
Database: miEAA, GO Annotations indirect mature

microRNAs (119):
hsa-let-7a-2-3p, hsa-let-7a-5p, hsa-let-7d-5p, hsa-let-7g-3p, hsa-miR-101-3p, hsa-miR-106a-5p, hsa-miR-106b-5p, hsa-miR-1229-5p, hsa-miR-122b-5p, hsa-miR-1238-3p, hsa-miR-124-3p, hsa-miR-1260b, hsa-miR-1276, hsa-miR-1277-5p, hsa-miR-128-3p, hsa-miR-130a-3p, hsa-miR-141-3p, hsa-miR-142-3p, hsa-miR-144-3p, hsa-miR-15a-5p, hsa-miR-15b-5p, hsa-miR-16-5p, hsa-miR-17-5p, hsa-miR-190a-3p, hsa-miR-195-5p,
hsa-miR-196a-5p, hsa-miR-197-5p, hsa-miR-200a-3p, hsa-miR-200b-3p, hsa-miR-200c-3p, hsa-miR-20a-5p, hsa-miR-222-3p, hsa-miR-224-3p, hsa-miR-27b-3p, hsa-miR-297, hsa-miR-298, hsa-miR-302b-5p, hsa-miR-302d-5p, hsa-miR-3065-5p, hsa-miR-30b-5p, hsa-miR-3120-3p, hsa-miR-3132, hsa-miR-328-3p, hsa-miR-337-5p, hsa-miR-3606-5p, hsa-miR-3620-3p, hsa-miR-3646, hsa-miR-365a-3p, hsa-miR-3662, hsa-miR-3672,
hsa-miR-3688-3p, hsa-miR-3908, hsa-miR-3924, hsa-miR-423-3p, hsa-miR-424-3p, hsa-miR-424-5p, hsa-miR-429, hsa-miR-4311, hsa-miR-4436a, hsa-miR-4484, hsa-miR-4495, hsa-miR-452-3p, hsa-miR-455-3p, hsa-miR-4698, hsa-miR-4700-3p, hsa-miR-4709-3p, hsa-miR-4742-3p, hsa-miR-4786-5p, hsa-miR-484, hsa-miR-490-5p, hsa-miR-495-3p, hsa-miR-496, hsa-miR-497-5p, hsa-miR-5000-3p, hsa-miR-500a-5p,
hsa-miR-5011-5p, hsa-miR-505-3p, hsa-miR-505-5p, hsa-miR-5093, hsa-miR-520c-3p, hsa-miR-522-3p, hsa-miR-532-3p, hsa-miR-545-5p, hsa-miR-548a-3p, hsa-miR-548ad-3p, hsa-miR-548ar-3p, hsa-miR-548az-3p, hsa-miR-548e-3p, hsa-miR-548f-3p, hsa-miR-548v, hsa-miR-551b-5p, hsa-miR-5582-3p, hsa-miR-5582-5p, hsa-miR-5584-5p, hsa-miR-567, hsa-miR-5683, hsa-miR-5688, hsa-miR-5692b, hsa-miR-5692c, hsa-miR-5696,
hsa-miR-574-5p, hsa-miR-579-3p, hsa-miR-583, hsa-miR-6073, hsa-miR-648, hsa-miR-6502-3p, hsa-miR-6504-3p, hsa-miR-664b-3p, hsa-miR-670-3p, hsa-miR-6780a-3p, hsa-miR-6827-5p, hsa-miR-6838-5p, hsa-miR-6864-3p, hsa-miR-6867-5p, hsa-miR-6881-3p, hsa-miR-7111-3p, hsa-miR-7159-5p, hsa-miR-877-3p, hsa-miR-944
